hereditary spastic paraplegia 51
Rattus norvegicus, Rat Genome Database disease ontology annotations

A hereditary spastic paraplegia that has material basis in mutation in the AP4E1 gene on chromosome 15q21.

Identifier: DOID:0110803
Synonyms: autosomal dominant spastic paraplegia 51; CPSQ4; spastic quadriplegic cerebral palsy 4; SPG51
Parent terms: is a autosomal recessive disease; is a spastic quadriplegic cerebral palsy; is a hereditary spastic paraplegia
Evidence codes: ISO sequence orthology

Genes annotated directly (1):
- Ap4e1 (adaptor related protein complex 4 subunit epsilon 1): ISO from OMIM; ISO from ClinVar PMID:25741868
